# positive regulation of interleukin-18 production

Organism: Canis lupus familiaris
Source: Gene Ontology annotations
Aspect: biological process
Evidence codes: IEA electronic annotation

Any process that activates or increases the frequency, rate, or extent of interleukin-18 production.

Genes annotated directly (1):
- TLR9 (toll like receptor 9): involved in, IEA

Identifier: GO:0032741
Synonyms: positive regulation of IL-18 production; up regulation of interleukin-18 production; up-regulation of interleukin-18 production; upregulation of interleukin-18 production
Parent terms: is a positive regulation of cytokine production; is a regulation of interleukin-18 production
Regulates: positively regulates interleukin-18 production
